# GP 1a

Organism: Homo sapiens
Source: Probes & Drugs

Targets (5):
- CNR1 (cannabinoid receptor 1): biochemical pActivity 6.44
- CNR2 (cannabinoid receptor 2): biochemical pActivity 10.43
- FBXO3 (F-box protein 3): biochemical pActivity 4.75
- FFP: biochemical pActivity 4.8
- RORC (RAR related orphan receptor C): biochemical pActivity 4.45
